Gene list: vascular transport
Species: Homo sapiens
Database: Harmonizome dataset GO Biological Process Annotations 2023
Description: The directed movement of substances, into, out of or within a cell, either in a vascular tissue or in the vascular membrane. (Gene Ontology, GO_0010232)
Link: http://amigo.geneontology.org/amigo/term/GO_0010232
Set type: biological process
Association: gene-biological process associations from curated gene annotations
Measurement: association by literature curation

Genes (84):
- ABCA2 (ATP binding cassette subfamily A member 2)
- ABCB1 (ATP binding cassette subfamily B member 1)
- ABCC1 (ATP binding cassette subfamily C member 1 (ABCC1 blood group))
- ABCC2 (ATP binding cassette subfamily C member 2)
- ABCC3 (ATP binding cassette subfamily C member 3)
- ABCC4 (ATP binding cassette subfamily C member 4 (PEL blood group))
- ABCC5 (ATP binding cassette subfamily C member 5)
- ABCC9 (ATP binding cassette subfamily C member 9)
- ABCG2 (ATP binding cassette subfamily G member 2 (JR blood group))
- AGER (advanced glycosylation end-product specific receptor)
- ATP1A2 (ATPase Na+/K+ transporting subunit alpha 2)
- ATP1A4 (ATPase Na+/K+ transporting subunit alpha 4)
- ATP1B2 (ATPase Na+/K+ transporting subunit beta 2)
- ATP2A3 (ATPase sarcoplasmic/endoplasmic reticulum Ca2+ transporting 3)
- ATP2B4 (ATPase plasma membrane Ca2+ transporting 4)
- ATP8A1 (ATPase phospholipid transporting 8A1)
- AVPR1A (arginine vasopressin receptor 1A)
- AVPR1B (arginine vasopressin receptor 1B)
- INSR (insulin receptor)
- KCNJ8 (potassium inwardly rectifying channel subfamily J member 8)
- LEPR (leptin receptor)
- LRP1 (LDL receptor related protein 1)
- LRP2 (LDL receptor related protein 2)
- LRP3 (LDL receptor related protein 3)
- MFSD2A (MFSD2 lysolipid transporter A, lysophospholipid)
- NHERF1 (NHERF family PDZ scaffold protein 1)
- SLC12A2 (solute carrier family 12 member 2)
- SLC13A3 (solute carrier family 13 member 3)
- SLC15A2 (solute carrier family 15 member 2)
- SLC16A1 (solute carrier family 16 member 1)
- SLC16A12 (solute carrier family 16 member 12)
- SLC16A2 (solute carrier family 16 member 2)
- SLC16A7 (solute carrier family 16 member 7)
- SLC19A1 (solute carrier family 19 member 1)
- SLC1A1 (solute carrier family 1 member 1)
- SLC1A2 (solute carrier family 1 member 2)
- SLC1A3 (solute carrier family 1 member 3)
- SLC1A4 (solute carrier family 1 member 4)
- SLC1A5 (solute carrier family 1 member 5)
- SLC22A1 (solute carrier family 22 member 1)
- SLC22A2 (solute carrier family 22 member 2)
- SLC22A3 (solute carrier family 22 member 3)
- SLC22A5 (solute carrier family 22 member 5)
- SLC22A8 (solute carrier family 22 member 8)
- SLC24A3 (solute carrier family 24 member 3)
- SLC27A1 (solute carrier family 27 member 1)
- SLC27A4 (solute carrier family 27 member 4)
- SLC28A2 (solute carrier family 28 member 2)
- SLC29A1 (solute carrier family 29 member 1 (Augustine blood group))
- SLC29A2 (solute carrier family 29 member 2)
- SLC29A4 (solute carrier family 29 member 4)
- SLC2A1 (solute carrier family 2 member 1)
- SLC2A10 (solute carrier family 2 member 10)
- SLC2A13 (solute carrier family 2 member 13)
- SLC2A3 (solute carrier family 2 member 3)
- SLC2A4 (solute carrier family 2 member 4)
- SLC38A1 (solute carrier family 38 member 1)
- SLC38A2 (solute carrier family 38 member 2)
- SLC38A3 (solute carrier family 38 member 3)
- SLC38A5 (solute carrier family 38 member 5)
- SLC44A1 (solute carrier family 44 member 1)
- SLC4A3 (solute carrier family 4 member 3)
- SLC4A4 (solute carrier family 4 member 4)
- SLC4A8 (solute carrier family 4 member 8)
- SLC5A1 (solute carrier family 5 member 1)
- SLC5A3 (solute carrier family 5 member 3)
- SLC5A5 (solute carrier family 5 member 5)
- SLC5A6 (solute carrier family 5 member 6)
- SLC6A1 (solute carrier family 6 member 1)
- SLC6A13 (solute carrier family 6 member 13)
- SLC6A17 (solute carrier family 6 member 17)
- SLC6A20 (solute carrier family 6 member 20)
- SLC6A6 (solute carrier family 6 member 6)
- SLC6A9 (solute carrier family 6 member 9)
- SLC7A1 (solute carrier family 7 member 1)
- SLC7A2 (solute carrier family 7 member 2)
- SLC7A3 (solute carrier family 7 member 3)
- SLC7A5 (solute carrier family 7 member 5)
- SLC7A8 (solute carrier family 7 member 8)
- SLC8A2 (solute carrier family 8 member A2)
- SLCO1C1 (solute carrier organic anion transporter family member 1C1)
- SLCO2B1 (solute carrier organic anion transporter family member 2B1)
- SLCO3A1 (solute carrier organic anion transporter family member 3A1)
- TFRC (transferrin receptor)
